Staphylococcus aureus subsp. aureus NCTC 8325: curated Gene Ontology annotations
Source: UniProt-GOA
Evidence codes: EXP inferred from experiment; IC inferred by curator; IDA direct assay; IEP expression pattern; IGI genetic interaction; IMP mutant phenotype; IPI physical interaction; ISS sequence or structural similarity

(S)-2-(5-amino-1-(5-phospho-D-ribosyl)imidazole-4-carboxamido) succinate lyase (fumarate-forming) activity (molecular function, GO:0070626)
- purB (Adenylosuccinate lyase): enables, ISS

1,2-diacylglycerol 3-glucosyltransferase activity (molecular function, GO:0047228)
- ugtP (Processive diacylglycerol beta-glucosyltransferase): enables, IDA PMID:11344159

3'-5' DNA helicase activity (molecular function, GO:0043138)
- recG (ATP-dependent DNA helicase RecG): enables, ISS

4,4'-diapophytoene desaturase (4,4'-diaponeurosporene-forming) activity (molecular function, GO:0102223)
- crtN (4,4'-diapophytoene desaturase (4,4'-diaponeurosporene-forming)): enables, ISS

6-phosphofructokinase activity (molecular function, GO:0003872)
- pfkA (ATP-dependent 6-phosphofructokinase): enables, EXP PMID:29940104

ADP phosphatase activity (molecular function, GO:0043262)
- SAOUHSC_02004 (Nucleoside triphosphate/diphosphate phosphatase): enables, EXP PMID:27422825

ATP binding (molecular function, GO:0005524)
- SAOUHSC_02373 (L-aspartate--L-methionine ligase): enables, IDA PMID:35988643

ATP hydrolysis activity (molecular function, GO:0016887)
- dnaA (Chromosomal replication initiator protein DnaA): enables, EXP PMID:19841480
- recG: enables, ISS

ATP-dependent diacylglycerol kinase activity (molecular function, GO:0004143)
- dagK (Diacylglycerol kinase): enables, ISS

CDP phosphatase activity (molecular function, GO:0036384)
- SAOUHSC_02004: enables, EXP PMID:27422825

D-ribitol-5-phosphate cytidylyltransferase activity (molecular function, GO:0047349)
- tarI' (Ribitol-5-phosphate cytidylyltransferase 2): enables, EXP PMID:18556787

GDP phosphatase activity (molecular function, GO:0004382)
- SAOUHSC_02004: enables, EXP PMID:27422825

IDP phosphatase activity (molecular function, GO:1990003)
- SAOUHSC_02004: enables, EXP PMID:27422825

L-amino-acid alpha-ligase activity (molecular function, GO:0034026)
- SAOUHSC_02373: enables, IDA PMID:35988643

N-acetylmuramoyl-L-alanine amidase activity (molecular function, GO:0008745)
- lytO (Probable autolysin LytO): enables, EXP PMID:25690309
- SAOUHSC_00671 (Probable autolysin SsaALP): enables, EXP PMID:25690309
- SAOUHSC_01515 (Probable autolysin PH): enables, EXP PMID:25690309
- SAOUHSC_00773 (Probable autolysin LDP): enables, EXP PMID:25690309

N-acetylneuraminate lyase activity (molecular function, GO:0008747)
- nanA (N-acetylneuraminate lyase): enables, EXP PMID:27943302; enables, EXP PMID:23418011

N6-(1,2-dicarboxyethyl)AMP AMP-lyase (fumarate-forming) activity (molecular function, GO:0004018)
- purB: enables, ISS

NADH dehydrogenase (menaquinone) (non-electrogenic) activity (molecular function, GO:0103036)
- SAOUHSC_00878 (Type II NADH:quinone oxidoreductase): enables, EXP PMID:26172206

NADH dehydrogenase (quinone) (non-electrogenic) activity (molecular function, GO:0050136)
- SAOUHSC_00878: enables, EXP PMID:29524843; enables, EXP PMID:28801048; enables, EXP PMID:26172206

NADH dehydrogenase (ubiquinone) (non-electrogenic) activity (molecular function, GO:0120555)
- SAOUHSC_00878: enables, EXP PMID:26172206

NADH-dependent peroxiredoxin activity (molecular function, GO:0102039)
- ahpC (Alkyl hydroperoxide reductase C): enables, ISS

NADP binding (molecular function, GO:0050661)
- fabI (Enoyl-[acyl-carrier-protein] reductase [NADPH] FabI): enables, IDA PMID:18335995

UDP phosphatase activity (molecular function, GO:0045134)
- SAOUHSC_02004: enables, EXP PMID:27422825

UDP-N-acetylmuramate-L-alanine ligase activity (molecular function, GO:0008763)
- murC (UDP-N-acetylmuramate--L-alanine ligase): enables, EXP PMID:20659527

UDP-N-acetylmuramoyl-L-alanyl-D-glutamate-L-lysine ligase activity (molecular function, GO:0047482)
- murE (UDP-N-acetylmuramoyl-L-alanyl-D-glutamate--L-lysine ligase): enables, EXP PMID:14114846; enables, EXP PMID:20659527

UDP-N-acetylmuramoyl-tripeptide-D-alanyl-D-alanine ligase activity (molecular function, GO:0047480)
- murF (UDP-N-acetylmuramoyl-tripeptide--D-alanyl-D-alanine ligase): enables, EXP PMID:20659527

UDP-N-acetylmuramoylalanine-D-glutamate ligase activity (molecular function, GO:0008764)
- murD (UDP-N-acetylmuramoylalanine--D-glutamate ligase): enables, EXP PMID:20659527

acid-amino acid ligase activity (molecular function, GO:0016881)
- sbnF (2-[(L-alanin-3-ylcarbamoyl)methyl]-3-(2-aminoethylcarbamoyl)-2-hydroxypropanoate synthase): enables, IDA PMID:19775248
- sbnC (Staphyloferrin B synthase): enables, IDA PMID:19775248
- SAOUHSC_02373: enables, IDA PMID:35988643
- sbnE (L-2,3-diaminopropanoate--citrate ligase): enables, IDA PMID:19775248

acyltransferase activity, transferring groups other than amino-acyl groups (molecular function, GO:0016747)
- SAOUHSC_00995 (Putative acetyltransferase SAOUHSC_00995): enables, ISS

bis(5'-nucleosyl)-tetraphosphatase (symmetrical) activity (molecular function, GO:0008803)
- yqeK (Bis(5'-nucleosyl)-tetraphosphatase, symmetrical): enables, EXP PMID:32152217

cadmium ion binding (molecular function, GO:0046870)
- mcsA (Protein-arginine kinase activator protein): enables, IDA PMID:22126623

carboxy-lyase activity (molecular function, GO:0016831)
- sbnH (2-[(L-alanin-3-ylcarbamoyl)methyl]-2-hydroxybutanedioate decarboxylase): enables, IDA PMID:19775248

carboxylesterase activity (molecular function, GO:0106435)
- fphB (Carboxylesterase FphB): enables, IDA PMID:29769740

cobalt ion binding (molecular function, GO:0050897)
- mcsA: enables, IDA PMID:22126623
- lytM (Glycyl-glycine endopeptidase LytM): enables, IMP PMID:16269153

collagen binding (molecular function, GO:0005518)
- eno (Enolase): enables, IDA PMID:17892475

copper ion binding (molecular function, GO:0005507)
- mcsA: enables, IDA PMID:22126623

dihydrolipoyllysine-residue succinyltransferase activity (molecular function, GO:0004149)
- odhB (Dihydrolipoyllysine-residue succinyltransferase component of 2-oxoglutarate dehydrogenase complex): enables, ISS

enoyl-[acyl-carrier-protein] reductase (NADH) activity (molecular function, GO:0004318)
- fabI: enables, IDA PMID:18335995

fibrinogen binding (molecular function, GO:0070051)
- fnbA (Fibronectin-binding protein A): enables, IMP PMID:10788510; enables, IPI with UniProtKB:P02679 PMID:10788510
- clfA (Clumping factor A): enables, IMP PMID:10788510; enables, IPI with UniProtKB:P02679 PMID:10788510

fibronectin binding (molecular function, GO:0001968)
- fnbA: enables, IPI with UniProtKB:P02751 PMID:10788510
- clfA: enables, IPI with UniProtKB:P02751 PMID:10788510

formate C-acetyltransferase activity (molecular function, GO:0008861)
- pflB (Formate acetyltransferase): enables, ISS

glycerol kinase activity (molecular function, GO:0004370)
- glpK (Glycerol kinase): enables, ISS

glycine-tRNA ligase activity (molecular function, GO:0004820)
- glyQS (Glycine--tRNA ligase): enables, ISS

heptaprenylglyceryl phosphate synthase activity (molecular function, GO:0120536)
- pcrB (Heptaprenylglyceryl phosphate synthase): enables, EXP PMID:24684232; enables, IGI with UniProtKB:O34790 PMID:21761520

hyaluronate lyase activity (molecular function, GO:0030340)
- hysA (Hyaluronate lyase): enables, ISS

hydrolase activity, acting on glycosyl bonds (molecular function, GO:0016798)
- isaA (Probable transglycosylase IsaA): enables, IC PMID:17675373

identical protein binding (molecular function, GO:0042802)
- SAOUHSC_02373: enables, IDA PMID:35988643
- fabI: enables, ISS
- SAOUHSC_02264 (Sensor histidine kinase NatK-like C-terminal domain-containing protein): enables, IPI with UniProtKB:Q2FWM5 PMID:19708918

laminin binding (molecular function, GO:0043236)
- eno: enables, IDA PMID:17892475

magnesium ion binding (molecular function, GO:0000287)
- SAOUHSC_02373: enables, IDA PMID:35988643

manganese ion binding (molecular function, GO:0030145)
- SAOUHSC_01868 (Mn(2+)-dependent dipeptidase SAOUHSC_01868): enables, ISS
- lytM: enables, IMP PMID:16269153

metalloendopeptidase activity (molecular function, GO:0004222)
- lytM: enables, IMP PMID:16269153

molecular adaptor activity (molecular function, GO:0060090)
- hlgB (Gamma-hemolysin component B): enables, IDA (part of symbiont-mediated perturbation of host NF-kappaB cascade; occurs in host cell endoplasmic reticulum; has input UniProtKB:Q9UKV5) PMID:36593296

nickel cation binding (molecular function, GO:0016151)
- lytM: enables, IMP PMID:16269153

nucleoside diphosphate phosphatase activity (molecular function, GO:0017110)
- SAOUHSC_02004: enables, EXP PMID:27422825

oxidoreductase activity, acting on the CH-NH2 group of donors, NAD or NADP as acceptor (molecular function, GO:0016639)
- sbnB (N-((2S)-2-amino-2-carboxyethyl)-L-glutamate dehydrogenase): enables, IDA PMID:24485762

oxidoreductase activity, acting on the aldehyde or oxo group of donors, NAD or NADP as acceptor (molecular function, GO:0016620)
- aldH1 (4,4'-diaponeurosporen-aldehyde dehydrogenase): enables, IDA PMID:22535955

peptidoglycan cross-bridge peptide endopeptidase activity (molecular function, GO:0061787)
- lytM: enables, IDA PMID:10220159

peptidoglycan glycosyltransferase activity (molecular function, GO:0008955)
- mgt (Monofunctional glycosyltransferase): enables, EXP PMID:11466281

peroxidase inhibitor activity (molecular function, GO:0036479)
- spn (Myeloperoxidase inhibitor SPIN): enables, IDA (has input UniProtKB:P05164; part of symbiont-mediated evasion of host immune response) PMID:29306874; enables, IDA (has input UniProtKB:P05164; part of symbiont-mediated evasion of host immune response) PMID:38880318; enables, IDA (has input UniProtKB:P05164; part of symbiont-mediated evasion of host immune response) PMID:36150500

phospho-N-acetylmuramoyl-pentapeptide-transferase activity (molecular function, GO:0008963)
- mraY (Phospho-N-acetylmuramoyl-pentapeptide-transferase): enables, EXP PMID:4208473

phosphorelay sensor kinase activity (molecular function, GO:0000155)
- SAOUHSC_02264: enables, IMP PMID:19708918

phosphotransferase activity, alcohol group as acceptor (molecular function, GO:0016773)
- SAOUHSC_02908 (Probable ketoamine kinase SAOUHSC_02908): enables, IDA PMID:17681011
- sbnI (ATP-dependent L-serine kinase SbnI): enables, IDA PMID:29483190

prenyltransferase activity (molecular function, GO:0004659)
- pcrB: enables, IDA PMID:21761520

proline:sodium symporter activity (molecular function, GO:0005298)
- putP (Sodium/proline symporter): enables, ISS

protein binding (molecular function, GO:0005515)
- fusA (Elongation factor G): enables, IPI with UniProtKB:Q8GNY5 PMID:22308410
- SAOUHSC_01114 (Fibrinogen-binding protein): enables, IPI with UniProtKB:P00747, UniProtKB:P01024, UniProtKB:P02679, UniProtKB:P02751 PMID:26627825
- eno: enables, IPI with UniProtKB:P00747 PMID:17892475
- fnbA: enables, IPI with UniProtKB:P02751 PMID:12736686; enables, IPI with UniProtKB:P02751 PMID:18713862; enables, IPI with UniProtKB:P02751 PMID:20875085

protein dimerization activity (molecular function, GO:0046983)
- glyQS: enables, ISS

protein histidine kinase activity (molecular function, GO:0004673)
- walK (Sensor protein kinase WalK): enables, ISS
- lytS (Sensor histidine kinase/phosphatase LytS): enables, EXP PMID:25491472

protein homodimerization activity (molecular function, GO:0042803)
- SAOUHSC_02373: enables, IDA PMID:35988643

protein tyrosine phosphatase activity (molecular function, GO:0004725)
- ptpA (Low molecular weight protein-tyrosine-phosphatase PtpA): enables, ISS

protein-ribulosamine 3-kinase activity (molecular function, GO:0102193)
- SAOUHSC_02908: enables, EXP PMID:17681011

ribitol-5-phosphate 2-dehydrogenase [NAD(P)+] activity (molecular function, GO:0050256)
- tarJ' (Ribulose-5-phosphate reductase 2): enables, EXP PMID:18556787

ribonucleoside triphosphate phosphatase activity (molecular function, GO:0017111)
- SAOUHSC_02004: enables, ISS

sequence-specific DNA binding (molecular function, GO:0043565)
- SAOUHSC_01592 (Transcriptional regulator, Fur, putative): enables, IPI with RefSeq:NC_007795.1 PMID:10746769

serine-type endopeptidase inhibitor activity (molecular function, GO:0004867)
- eap (Serine protease inhibitor Eap): enables, IDA (part of symbiont-mediated evasion of host immune response; has input UniProtKB:P08246; has input UniProtKB:P08311; directly negatively regulates serine-type endopeptidase activity) PMID:25161283

serine-type peptidase activity (molecular function, GO:0008236)
- arlS (Signal transduction histidine-protein kinase ArlS): enables, IMP PMID:10869073

short-chain carboxylesterase activity (molecular function, GO:0034338)
- fphB: enables, IDA PMID:29769740

tRNA (5-methylaminomethyl-2-thiouridylate)(34)-methyltransferase activity (molecular function, GO:0004808)
- mnmM (tRNA (mnm(5)s(2)U34)-methyltransferase): enables, EXP PMID:36762482

thiaminase activity (molecular function, GO:0050334)
- tenA (Aminopyrimidine aminohydrolase): enables, ISS

zinc ion binding (molecular function, GO:0008270)
- SAOUHSC_01868: NOT enables, ISS
- mcsA: enables, IDA PMID:22126623
- lytM: enables, IMP PMID:16269153; enables, IDA PMID:14687573

L-threonine metabolic process (biological process, GO:0006566)
- ilvA (L-threonine dehydratase biosynthetic IlvA): involved in, ISS

aerobic electron transport chain (biological process, GO:0019646)
- dabB (Probable inorganic carbon transporter subunit DabB): involved in, IMP PMID:25448817

aggregation of unicellular organisms (biological process, GO:0098630)
- fnbA: involved in, IMP PMID:10788510
- clfA: involved in, IMP PMID:10788510

butyrate catabolic process (biological process, GO:0046359)
- fphB: involved in, IDA PMID:29769740

carotenoid biosynthetic process (biological process, GO:0016117)
- aldH1: involved in, IDA PMID:22535955

cell redox homeostasis (biological process, GO:0045454)
- SAOUHSC_01610 (Bacilliredoxin SAOUHSC_01610): involved in, ISS
- SAOUHSC_01436 (Bacilliredoxin SAOUHSC_01436): involved in, ISS

cytolysis (biological process, GO:0019835)
- lytM: involved in, IMP PMID:8095258

fatty acid elongation (biological process, GO:0030497)
- fabI: involved in, ISS

glycerol metabolic process (biological process, GO:0006071)
- glpK: involved in, ISS

glycerophospholipid biosynthetic process (biological process, GO:0046474)
- pcrB: involved in, IGI with UniProtKB:O34790 PMID:21761520

negative regulation of DNA-templated transcription (biological process, GO:0045892)
- SAOUHSC_01850 (Catabolite control protein A): involved in, IEP PMID:18710862

peptide biosynthetic process (biological process, GO:0043043)
- SAOUHSC_02373: involved in, IDA PMID:35988643

peptide catabolic process (biological process, GO:0043171)
- lytM: involved in, IMP PMID:16269153

peptidoglycan catabolic process (biological process, GO:0009253)
- isaA: involved in, IDA PMID:17675373
- sceD (Probable transglycosylase SceD): involved in, IDA PMID:17675373

peptidoglycan-based cell wall organization (biological process, GO:0031504)
- lytM: involved in, IDA PMID:10220159

phosphorelay signal transduction system (biological process, GO:0000160)
- SAOUHSC_02264: involved in, IMP PMID:19708918

positive regulation of membrane potential (biological process, GO:0045838)
- dabB: involved in, IMP PMID:25448817

protein repair (biological process, GO:0030091)
- scdA (Iron-sulfur cluster repair protein ScdA): involved in, IMP PMID:18203837

regulation of DNA-templated transcription (biological process, GO:0006355)
- lacR (Lactose phosphotransferase system repressor): involved in, IMP PMID:2163387
- arcR (HTH-type transcriptional regulator ArcR): involved in, IMP PMID:17557828

regulation of single-species biofilm formation on inanimate substrate (biological process, GO:1900231)
- SAOUHSC_00023 (Regulatory protein YycH-like domain-containing protein): involved in, IMP PMID:26406329
- lrgB (Antiholin-like protein LrgB): involved in, IMP PMID:26406329

response to oxidative stress (biological process, GO:0006979)
- scdA: involved in, IDA PMID:16452450; involved in, IMP PMID:18203837

siderophore biosynthetic process (biological process, GO:0019290)
- sbnF: involved in, IDA PMID:19775248
- sbnB: involved in, IDA PMID:24485762
- sbnC: involved in, IDA PMID:19775248
- sbnH: involved in, IDA PMID:19775248
- sbnI: involved in, IDA PMID:29483190
- sbnE: involved in, IDA PMID:19775248

single-species biofilm formation on inanimate substrate (biological process, GO:0044011)
- SAOUHSC_02301 (PPM-type phosphatase domain-containing protein): involved in, IMP PMID:19188357

single-species submerged biofilm formation (biological process, GO:0090609)
- sasG (Surface protein G): involved in, IDA PMID:17660408

stress response to cadmium ion (biological process, GO:1990170)
- ctsR (Transcriptional regulator CtsR): involved in, IDA PMID:22126623
- mcsB (Protein-arginine kinase): involved in, IDA PMID:22126623
- clpC (ATP-dependent Clp protease ATP-binding subunit ClpC): involved in, IDA PMID:22126623
- mcsA: involved in, IDA PMID:22126623

stress response to copper ion (biological process, GO:1990169)
- ctsR: involved in, IDA PMID:22126623
- mcsB: involved in, IDA PMID:22126623
- clpC: involved in, IDA PMID:22126623
- mcsA: involved in, IDA PMID:22126623

symbiont-mediated disruption of host extracellular matrix (biological process, GO:0141066)
- SAOUHSC_01114: involved in, IMP PMID:26627825

symbiont-mediated evasion of host immune response (biological process, GO:0042783)
- spn: involved in, IDA PMID:28808028; involved in, IDA PMID:29306874; involved in, IDA PMID:36150500
- eap: involved in, IDA PMID:25161283

symbiont-mediated evasion of recognition by host antimicrobial peptide (biological process, GO:0141179)
- dltD (Protein DltD): involved in, EXP PMID:12134257

symbiont-mediated perturbation of host NF-kappaB cascade (biological process, GO:0085032)
- hlgB: involved in, IDA PMID:36593296

symbiont-mediated suppression of host chemokine signal transduction pathway (biological process, GO:0141135)
- sspP (Staphopain A): involved in, EXP PMID:22850671

symbiont-mediated suppression of host signal transduction pathway via antagonism of host cell surface receptor (biological process, GO:0141129)
- spa (Immunoglobulin G-binding protein A): involved in, EXP PMID:1390743

cell envelope (cellular component, GO:0030313)
- fphB: located in, ISS

cell septum (cellular component, GO:0030428)
- fphB: located in, ISS

cytoplasm (cellular component, GO:0005737)
- dltC (D-alanyl carrier protein): located in, EXP PMID:23858088
- essG (Type VII secretion system protein EsaG): located in, EXP PMID:27723728
- pflB: located in, ISS
- ahpC: located in, ISS

extracellular region (cellular component, GO:0005576)
- ssl3 (Staphylococcal superantigen-like 3): located in, EXP PMID:28858870
- esxB (Type VII secretion system extracellular protein B): located in, ISS
- sbi (Immunoglobulin-binding protein Sbi): located in, EXP PMID:10206697; located in, EXP PMID:20472795
- essE (Type VII secretion system protein EsaE): located in, EXP PMID:27723728
- esxA (Type VII secretion system extracellular protein A): located in, ISS
- ssl7 (Staphylococcal superantigen-like 7): located in, ISS
- hly (Alpha-hemolysin): located in, EXP PMID:20472795
- ptpA: located in, ISS
- sl11 (Staphylococcal superantigen-like 11): located in, ISS
- spa: located in, EXP PMID:2938951; located in, EXP PMID:3679545
- selX (Enterotoxin-like toxin X): located in, ISS
- sspP: located in, ISS
- ssl10 (Staphylococcal superantigen-like 10): located in, ISS
- essD (Type VII secretion system protein EssD): located in, EXP PMID:27723728
- lytM: located in, IDA PMID:10220159; located in, IDA PMID:20472795
- ssl1 (Staphylococcal superantigen-like 1): located in, ISS
- ssl4 (Staphylococcal superantigen-like 4): located in, EXP PMID:28858870

host cell cytoplasmic vesicle (cellular component, GO:0044161)
- spn: is active in, IDA PMID:28808028

host cell endoplasmic reticulum (cellular component, GO:0044165)
- hlgB: is active in, IC PMID:36593296

plasma membrane (cellular component, GO:0005886)
- sbi: located in, ISS
- esaA (Type VII secretion system accessory factor EsaA): located in, EXP PMID:26785823
- SAOUHSC_00878: located in, EXP PMID:25849513; located in, EXP PMID:26172206
- essB (Type VII secretion system protein EssB): located in, EXP PMID:26785823; located in, EXP PMID:23098276
- ltaA (Proton-coupled antiporter flippase LtaA): located in, EXP PMID:32367070; located in, EXP PMID:24533796; located in, EXP PMID:32112329
- mgt: located in, EXP PMID:11466281
- mraY: located in, EXP PMID:10564498
- srtA (Sortase A): located in, EXP PMID:26129884
- dltD: located in, EXP PMID:23858088
- walK: located in, EXP PMID:27389096
- essD: located in, ISS
- dabB: part of, ISS PMID:25448817
- essC (Type VII secretion system protein EssC): located in, EXP PMID:26785823

protein-DNA complex (cellular component, GO:0032993)
- SAOUHSC_01592: part of, IPI with RefSeq:NC_007795.1 PMID:10746769
